# cyclooxygenase pathway

Organism: Gallus gallus
Source: Gene Ontology annotations
Aspect: biological process
Evidence codes: IBA biological aspect of ancestor; IEA electronic annotation; ISS sequence or structural similarity

The chemical reactions and pathways by which prostaglandins are formed from arachidonic acid, and in which prostaglandin-endoperoxide synthase (cyclooxygenase) catalyzes the committed step in the conversion of arachidonic acid to the prostaglandin-endoperoxides PGG2 and PGH2.

Genes annotated directly (4):
- PTGES2 (prostaglandin E synthase 2): involved in, IEA
- PTGES3 (prostaglandin E synthase 3): involved in, IEA
- PTGS1 (prostaglandin-endoperoxide synthase 1 (prostaglandin G/H synthase and cyclooxygenase)): involved in, IBA; IEA
- PTGS2 (prostaglandin-endoperoxide synthase 2): involved in, ISS; IBA

Identifier: GO:0019371
Parent terms: is a arachidonate metabolic process; part of prostaglandin biosynthetic process
